# single guanine insertion binding (GO:0032142)

Organism: Homo sapiens
Source: miEAA, GO Annotations indirect mature

microRNAs (123):
hsa-let-7a-3p, hsa-let-7b-3p, hsa-let-7f-1-3p, hsa-let-7f-2-3p, hsa-miR-1-3p, hsa-miR-101-3p, hsa-miR-106a-5p, hsa-miR-106b-5p, hsa-miR-1185-1-3p, hsa-miR-1185-2-3p, hsa-miR-1224-3p, hsa-miR-1231, hsa-miR-1234-3p, hsa-miR-1246, hsa-miR-1250-3p, hsa-miR-1343-3p, hsa-miR-142-5p, hsa-miR-145-5p, hsa-miR-150-5p, hsa-miR-153-5p, hsa-miR-155-5p, hsa-miR-15a-5p, hsa-miR-16-5p, hsa-miR-17-5p, hsa-miR-183-5p,
hsa-miR-186-3p, hsa-miR-18a-3p, hsa-miR-1913, hsa-miR-192-5p, hsa-miR-193b-3p, hsa-miR-196b-5p, hsa-miR-20a-5p, hsa-miR-20b-5p, hsa-miR-21-5p, hsa-miR-215-5p, hsa-miR-216b-3p, hsa-miR-23a-5p, hsa-miR-23b-3p, hsa-miR-23b-5p, hsa-miR-26a-5p, hsa-miR-300, hsa-miR-302a-3p, hsa-miR-302b-3p, hsa-miR-302c-3p, hsa-miR-302d-3p, hsa-miR-302e, hsa-miR-3120-5p, hsa-miR-3159, hsa-miR-3163, hsa-miR-3179,
hsa-miR-3182, hsa-miR-324-3p, hsa-miR-324-5p, hsa-miR-326, hsa-miR-33a-3p, hsa-miR-345-5p, hsa-miR-3686, hsa-miR-372-3p, hsa-miR-373-3p, hsa-miR-381-3p, hsa-miR-383-5p, hsa-miR-409-3p, hsa-miR-4288, hsa-miR-4318, hsa-miR-4427, hsa-miR-4475, hsa-miR-4635, hsa-miR-4659a-3p, hsa-miR-4659b-3p, hsa-miR-4666a-3p, hsa-miR-4680-3p, hsa-miR-4693-5p, hsa-miR-4735-5p, hsa-miR-4742-3p, hsa-miR-4743-3p,
hsa-miR-4753-3p, hsa-miR-4768-5p, hsa-miR-4775, hsa-miR-4789-5p, hsa-miR-484, hsa-miR-498-5p, hsa-miR-5187-3p, hsa-miR-519d-3p, hsa-miR-520a-3p, hsa-miR-520b-3p, hsa-miR-520c-3p, hsa-miR-520d-3p, hsa-miR-520e-3p, hsa-miR-520g-3p, hsa-miR-520h, hsa-miR-526b-3p, hsa-miR-548at-5p, hsa-miR-548u, hsa-miR-5590-3p, hsa-miR-561-3p, hsa-miR-5694, hsa-miR-590-3p, hsa-miR-6126, hsa-miR-615-3p, hsa-miR-632,
hsa-miR-6742-3p, hsa-miR-6755-3p, hsa-miR-6783-3p, hsa-miR-6787-3p, hsa-miR-6809-3p, hsa-miR-6833-3p, hsa-miR-6852-5p, hsa-miR-6864-5p, hsa-miR-6872-3p, hsa-miR-6888-3p, hsa-miR-7-5p, hsa-miR-7107-5p, hsa-miR-7111-3p, hsa-miR-7161-5p, hsa-miR-7515, hsa-miR-7849-3p, hsa-miR-8087, hsa-miR-877-3p, hsa-miR-892a, hsa-miR-92b-3p, hsa-miR-93-5p, hsa-miR-939-3p, hsa-miR-98-3p
